Gene set: Renal Corticomedullary Cysts
Species: Homo sapiens
Database: Harmonizome dataset DisGeNET Gene-Disease Associations
Description: The presence of multiple cysts at the border between the renal cortex and medulla. (Human Phenotype Ontology, HP_0000108)
Link: https://www.disgenet.org/browser/0/1/0/C1968619
Set type: disease
Association: gene-disease associations curated from genetic association studies
Measurement: genetic association by data aggregation from genome-wide association and other genetic association studies

Genes (8):
MUC1, UMOD, NPHP4, NPHP1, NPHP3, TMEM67, CRB2, XPNPEP3
